osteosarcoma
Caenorhabditis elegans, Alliance of Genome Resources disease annotations

A bone sarcoma that is located in bone that has material basis in cells of mesenchymal origin. It usually involves bones and less frequently extraosseous sites. It often involves the long bones (particularly distal femur, proximal tibia, and proximal humerus).

Identifier: DOID:3347
Synonyms: OSRC; OSTEOBLASTIC OSTEOSARCOMA; osteogenic sarcoma; osteogenic sarcomas; osteoid sarcoma; osteosarcomas
Parent terms: is a bone sarcoma; is a Bone Tissue Neoplasms
Child terms with annotated genes: localized osteosarcoma (1)
Evidence codes: IEA electronic annotation

Associated genes (17):
- ard-1 (3-hydroxyacyl-CoA dehydrogenase;3-hydroxyacyl-CoA dehydrogenase type-2): marker via orthology, IEA based on HSD17B10 (Hsa)
- cdc-5L (Cell division cycle 5-like protein): implicated via orthology, IEA based on CDC5L (Hsa)
- chk-2 (Serine/threonine-protein kinase chk-2): implicated via orthology, IEA based on CHEK2 (Hsa)
- chkr-2 (non-specific serine/threonine protein kinase): implicated via orthology, IEA based on CHEK2 (Hsa)
- ddr-2 (Discoidin domain-containing receptor tyrosine kinase B): implicated via orthology, IEA based on DDR1 (Hsa) | marker via orthology, IEA based on DDR1 (Hsa)
- dep-1 (Receptor-type tyrosine-protein phosphatase dep-1): marker via orthology, IEA based on PTPRB (Hsa)
- egrh-1 (Early growth response factor homolog 1): marker via orthology, IEA based on EGR1 (Hsa)
- egrh-2 (C2H2-type domain-containing protein): marker via orthology, IEA based on EGR1 (Hsa)
- ercc-1 (ERCC1-like central domain-containing protein): implicated via orthology, IEA based on ERCC1 (Hsa)
- gst-10 (Glutathione S-transferase P 10;glutathione transferase): implicated via orthology, IEA based on GSTM3 (Hsa)
- mes-2 (Histone-lysine N-methyltransferase mes-2): implicated via orthology, IEA based on EZH2 (Hsa)
- msh-2 (DNA mismatch repair proteins mutS family domain-containing protein): marker via orthology, IEA based on MSH2 (Hsa)
- msh-6 (DNA mismatch repair protein): marker via orthology, IEA based on MSH6 (Hsa)
- mthf-1 (putative methylenetetrahydrofolate reductase (NADPH)): implicated via orthology, IEA based on MTHFR (Hsa)
- nobh-1 (RNA-binding protein NOB1): implicated via orthology, IEA based on NOB1 (Sce)
- sli-1 (E3 ubiquitin-protein ligase CBL): marker via orthology, IEA based on CBL (Hsa)
- ZK1248.19 (Beta-catenin-interacting ICAT domain-containing protein): marker via orthology, IEA based on Lzic (Rno)

Further genes annotated to more specific terms (1):
- R02F2.1 (Cyclin-like domain-containing protein)
